Organism: Homo sapiens
Source: Enrichr library PFOCR Pathways 2023
Set type: genes read from a pathway figure of a published paper
Resource: https://pfocr.wikipathways.org/

Genes (20):
- APC (APC regulator of Wnt signaling pathway)
- GLI1 (GLI family zinc finger 1)
- GLI3 (GLI family zinc finger 3)
- KIF3A (kinesin family member 3A)
- LATS1 (large tumor suppressor kinase 1)
- LATS2 (large tumor suppressor kinase 2)
- MST1 (macrophage stimulating 1)
- NF1 (neurofibromin 1)
- NF2 (NF2, moesin-ezrin-radixin like (MERLIN) tumor suppressor)
- PTCH1 (patched 1)
- SAV1 (salvador family WW domain containing protein 1)
- SHH (sonic hedgehog signaling molecule)
- SMO (smoothened, frizzled class receptor)
- SUFU (SUFU negative regulator of hedgehog signaling)
- TAFAZZIN (tafazzin, phospholipid-lysophospholipid transacylase)
- TEAD1 (TEA domain transcription factor 1)
- TEAD2 (TEA domain transcription factor 2)
- TEAD3 (TEA domain transcription factor 3)
- TEAD4 (TEA domain transcription factor 4)
- YAP1 (Yes1 associated transcriptional regulator)

Set: PMC7885480 F1
Study: PMC7885480
